positive regulation of lamellipodium organization
Rattus norvegicus, Gene Ontology annotations

Any process that activates or increases the frequency, rate or extent of lamellipodium organization.

Identifier: GO:1902745
Synonyms: up regulation of lamellipodium organization; up-regulation of lamellipodium organization; upregulation of lamellipodium organization
Parent terms: is a positive regulation of cell projection organization; is a regulation of lamellipodium organization
Regulates: positively regulates lamellipodium organization
Child terms with annotated genes: positive regulation of lamellipodium assembly (31); positive regulation of lamellipodium morphogenesis (6)
Aspect: biological process
Evidence codes: IEA electronic annotation; ISO sequence orthology

Genes annotated directly (2):
- Carmil2 (capping protein regulator and myosin 1 linker 2): involved in, ISO
- Carmil1 (capping protein regulator and myosin 1 linker 1): involved in, IEA; ISO

Further genes annotated to more specific terms (36):
- Plce1 (phospholipase C, epsilon 1)
- Actr3 (actin related protein 3)
- Aqp1 (aquaporin 1)
- Actr2 (actin related protein 2)
- Enpp2 (ectonucleotide pyrophosphatase/phosphodiesterase 2)
- Cfl1 (cofilin 1)
- Dnm2 (dynamin 2)
- Auts2 (activator of transcription and developmental regulator AUTS2)
- Rreb1 (ras responsive element binding protein 1)
- Rac2 (Rac family small GTPase 2)
- Pik3r1 (phosphoinositide-3-kinase regulatory subunit 1)
- Brk1 (BRICK1 subunit of SCAR/WAVE actin nucleating complex)
- Abi2 (abl-interactor 2)
- Hdac4 (histone deacetylase 4)
- Hsp90aa1 (heat shock protein 90 alpha family class A member 1)
- Ocln (occludin)
- Akirin1 (akirin 1)
- Src (SRC proto-oncogene, non-receptor tyrosine kinase)
- Mtor (mechanistic target of rapamycin kinase)
- Coro1c (coronin 1C)
- Rac1 (Rac family small GTPase 1)
- Clrn1 (clarin 1)
- Avil (advillin)
- Fscn1 (fascin actin-bundling protein 1)
- Twf2 (twinfilin actin-binding protein 2)
- Frmd7 (FERM domain containing 7)
- Wnt1 (Wnt family member 1)
- Coro1b (coronin 1B)
- Cyfip1 (cytoplasmic FMR1 interacting protein 1)
- Mstn (myostatin)
- Arpc2 (actin related protein 2/3 complex, subunit 2)
- Vil1 (villin 1)
- Cdc42 (cell division cycle 42)
- Atp7a (ATPase copper transporting alpha)
- Wasf2 (WASP family member 2)
- Nckap1 (NCK-associated protein 1)
